Pilonidal cyst
Homo sapiens, Enrichr library PheWeb 2019

Set type: genes mapped to variants associated with a trait
Resource: http://pheweb.sph.umich.edu/

Genes (14):
- DOK5 (docking protein 5)
- BAZ1B (bromodomain adjacent to zinc finger domain 1B)
- INSR (insulin receptor)
- GPD2 (glycerol-3-phosphate dehydrogenase 2)
- ACTR3C (actin related protein 3C)
- MLXIPL (MLX interacting protein like)
- IFTAP (intraflagellar transport associated protein)
- ARL8B (ARF like GTPase 8B)
- ANKS1B (ankyrin repeat and sterile alpha motif domain containing 1B)
- BHLHE40 (basic helix-loop-helix family member e40)
- IGFN1 (immunoglobulin like and fibronectin type III domain containing 1)
- ZBTB49 (zinc finger and BTB domain containing 49)
- FRK (fyn related Src family tyrosine kinase)
- SMAD3 (SMAD family member 3)
